Factor: NKX2-1 (NK2 homeobox 1) (part 6 of 6)
Species: Homo sapiens
Database: GTRD 20.06
Method: at least one ChIP-seq meta-cluster of the factor in the promoter, -1000 to +100 bp from the transcription start site

Bound genes, continued:
SLC12A7, SLC12A8, SLC12A9, SLC13A3, SLC13A5, SLC14A1, SLC14A2, SLC15A3, SLC15A4, SLC16A1, SLC16A11, SLC16A12, SLC16A13, SLC16A3, SLC16A5, SLC16A7, SLC16A9, SLC17A5, SLC18B1, SLC19A2, SLC19A3, SLC1A4, SLC1A5, SLC20A2, SLC22A15,
SLC22A20P, SLC22A23, SLC22A31, SLC22A5, SLC24A1, SLC25A10, SLC25A11, SLC25A12, SLC25A13, SLC25A14, SLC25A15, SLC25A16, SLC25A17, SLC25A18, SLC25A20, SLC25A22, SLC25A23, SLC25A24, SLC25A25, SLC25A26, SLC25A28, SLC25A3, SLC25A30, SLC25A32, SLC25A33,
SLC25A34, SLC25A35, SLC25A36, SLC25A37, SLC25A38, SLC25A39, SLC25A4, SLC25A40, SLC25A42, SLC25A43, SLC25A44, SLC25A45, SLC25A48, SLC25A5, SLC25A5-AS1, SLC25A51, SLC25A53, SLC25A6, SLC26A11, SLC26A2, SLC26A4, SLC26A6, SLC26A7, SLC26A8, SLC27A1,
SLC27A2, SLC27A3, SLC27A4, SLC27A5, SLC28A2-AS1, SLC28A3-AS1, SLC29A2, SLC2A1, SLC2A1-DT, SLC2A11, SLC2A12, SLC2A4, SLC2A8, SLC2A9, SLC2A9-AS1, SLC30A1, SLC30A3, SLC30A5, SLC30A6, SLC30A6-DT, SLC30A7, SLC30A9, SLC31A1, SLC33A1, SLC33A2,
SLC34A1, SLC35A1, SLC35A3, SLC35A4, SLC35A5, SLC35B1, SLC35B3, SLC35B4, SLC35D1, SLC35D4, SLC35E1, SLC35E2B, SLC35E3, SLC35E4, SLC35F2, SLC35F4, SLC35G1, SLC35G2, SLC35G5, SLC35H1, SLC36A1, SLC36A4, SLC37A2, SLC37A4, SLC38A1,
SLC38A10, SLC38A12, SLC38A2, SLC38A2-AS1, SLC38A4, SLC38A4-AS1, SLC38A6, SLC38A8, SLC38A9, SLC39A1, SLC39A10, SLC39A11, SLC39A14, SLC39A2, SLC39A3, SLC39A4, SLC39A7, SLC39A8, SLC39A9, SLC3A2, SLC41A1, SLC41A2, SLC43A1, SLC43A3, SLC44A1,
SLC44A2, SLC44A3, SLC44A3-AS1, SLC44A4, SLC45A4, SLC46A1, SLC46A3, SLC47A2, SLC48A1, SLC49A3, SLC49A4, SLC4A1AP, SLC4A2, SLC4A4, SLC4A5, SLC4A7, SLC4A8, SLC50A1, SLC51B, SLC52A2, SLC52A3, SLC5A1, SLC5A2, SLC5A3, SLC5A4,
SLC5A4-AS1, SLC5A6, SLC60A1, SLC60A2, SLC60A2-DT, SLC60A2P1, SLC61A1, SLC66A1, SLC66A1LP, SLC66A3, SLC67A1, SLC67A1-AS, SLC6A14, SLC6A15, SLC6A6, SLC6A9, SLC71A1, SLC71A2, SLC71A3P, SLC7A11, SLC7A11-AS1, SLC7A5, SLC7A5P1, SLC7A6, SLC7A6OS,
SLC7A7, SLC7A8, SLC8A1, SLC8A2, SLC8A3, SLC8B1, SLC9A1, SLC9A4, SLC9A7, SLC9A8, SLC9B1, SLC9B2, SLCO1A2, SLCO2A1, SLCO3A1, SLCO4A1, SLCO4A1-AS1, SLCO5A1, SLCO5A1-AS1, SLEAR, SLF1, SLF2, SLFN11, SLFN12, SLFN12L,
SLFN13, SLFN5, SLIRP, SLIT2, SLITRK1, SLK, SLMAP, SLPI, SLTM, SLU7, SLX4IP, SLX9, SMAD1, SMAD1-AS2, SMAD2, SMAD3, SMAD3-AS1, SMAD4, SMAD5, SMAD6, SMAD7, SMAGP, SMAP1, SMAP2, SMARCA1,
SMARCA2, SMARCA4, SMARCA5, SMARCAD1, SMARCAD1-DT, SMARCAL1, SMARCC2, SMARCD1, SMARCD2, SMARCD3, SMARCE1, SMASR, SMC1A, SMC1B, SMC2, SMC3, SMC4, SMC6, SMCHD1, SMCO2, SMCO4, SMCR8, SMDT1, SMG1, SMG1P3,
SMG5, SMG6, SMG7, SMG7-AS1, SMG8, SMG9, SMIM1, SMIM10L2A, SMIM10L2B, SMIM12, SMIM13, SMIM14, SMIM14-DT, SMIM15, SMIM18, SMIM2-AS1, SMIM20, SMIM22, SMIM23, SMIM26, SMIM29, SMIM29-AS1, SMIM30, SMIM31, SMIM35,
SMIM36, SMIM45, SMIM5, SMIM7, SMNDC1, SMPD1, SMPD2, SMPD3, SMPDL3B, SMTN, SMU1, SMUG1, SMUG1-AS1, SMURF1, SMURF2, SMYD2, SMYD3, SMYD3-AS1, SMYD5, SNAI2, SNAI3, SNAI3-AS1, SNAP23, SNAP25, SNAP29,
SNAP47, SNAP91, SNAPC1, SNAPC2, SNAPC3, SNAPC4, SNAPC5, SNAPIN, SNCAIP-AS3, SNCG, SND1, SNED1, SNF8, SNHG1, SNHG10, SNHG11, SNHG12, SNHG15, SNHG16, SNHG17, SNHG19, SNHG20, SNHG21, SNHG25, SNHG28,
SNHG29, SNHG3, SNHG31, SNHG32, SNHG33, SNHG7, SNHG8, SNIP1, SNORA10B, SNORA13, SNORA16A, SNORA17A, SNORA17B, SNORA21, SNORA24, SNORA26, SNORA47, SNORA48, SNORA49, SNORA50C, SNORA57, SNORA63, SNORA63C, SNORA70C, SNORA74D,
SNORA78, SNORA80D, SNORC, SNORD101, SNORD104, SNORD112, SNORD118, SNORD12C, SNORD13, SNORD13P3, SNORD15A, SNORD15B, SNORD1C, SNORD25, SNORD26, SNORD27, SNORD37, SNORD42B, SNORD43, SNORD45C, SNORD48, SNORD49A, SNORD54, SNORD58B, SNORD59A,
SNORD60, SNORD70B, SNORD71, SNORD84, SNORD95, SNORD96A, SNRNP25, SNRNP27, SNRNP35, SNRNP40, SNRNP48, SNRNP70, SNRPA, SNRPA1, SNRPA1-DT, SNRPB, SNRPB2, SNRPC, SNRPD1, SNRPD2, SNRPD3, SNRPE, SNRPF, SNRPF-DT, SNRPG,
SNTB1, SNTB2, SNU13, SNW1, SNX1, SNX10, SNX10-AS1, SNX11, SNX12, SNX14, SNX15, SNX16, SNX17, SNX18, SNX19, SNX2, SNX21, SNX24, SNX25, SNX25P1, SNX27, SNX29, SNX3, SNX30, SNX4,
SNX5, SNX8, SOAT2, SOCS1, SOCS2, SOCS3, SOCS3-DT, SOCS4, SOCS5, SOCS7, SOD2, SON, SORBS1, SORBS2, SORBS3, SORD, SORD2P, SORL1, SORT1, SOS1, SOS2, SOWAHA, SOWAHC, SOX1-OT, SOX11,
SOX2, SOX2-OT, SOX21, SOX21-AS1, SOX30, SOX5, SOX6, SOX9, SOX9-AS1, SP1, SP100, SP110, SP2, SP3, SP4, SP6, SP8, SP9, SPA17, SPACA6, SPAG1, SPAG16, SPAG17, SPAG4, SPAG5,
SPAG6, SPAG7, SPAG8, SPAG9, SPARC, SPARCL1, SPART, SPAST, SPATA1, SPATA13-AS1, SPATA17, SPATA2, SPATA20, SPATA32, SPATA4, SPATA6, SPATA6L, SPATA7, SPATC1L, SPATS2, SPATS2L, SPC24, SPC25, SPCS2, SPCS3,
SPDEF, SPDL1, SPECC1, SPECC1-DT, SPECC1L, SPECC1P2, SPEF1, SPEF2, SPEG, SPESP1, SPG11, SPG21, SPHK1, SPHK2, SPICP4, SPIDR, SPIN1, SPIN2B, SPIN3, SPIN4, SPINK13, SPINK9, SPINT1, SPINT1-AS1, SPINT2,
SPIRE1, SPMAP2, SPMIP4, SPNS1, SPNS2, SPOCK3, SPOP, SPOUT1, SPPL2A, SPPL2B, SPPL3, SPR, SPRED1, SPRED2, SPRED3, SPRING1, SPRR1B, SPRR2C, SPRR2D, SPRR2E, SPRR3, SPRTN, SPRY1, SPRY2, SPRYD3,
SPRYD7, SPSB1, SPSB3, SPSB4, SPTB, SPTBN1, SPTBN2, SPTBN4, SPTBN5, SPTLC1, SPTLC1P1, SPTLC2, SPTLC3, SPTSSB, SPTY2D1, SPX, SQLE, SQOR, SQSTM1, SRA1, SRBD1, SRC, SRCAP, SRCAP-AS1, SRD5A3,
SRD5A3-AS1, SREBF1, SREBF2, SREK1, SREK1IP1, SRF, SRFBP1, SRGAP1, SRGAP2, SRGAP2B, SRGAP2C, SRGAP3, SRI, SRI-AS1, SRM, SRP14, SRP14-DT, SRP19, SRP54, SRP68, SRP72, SRP72P2, SRP9, SRPK1, SRPK2,
SRPK3, SRPRA, SRPRB, SRPX2, SRR, SRRD, SRRM1, SRRM2, SRRM2-AS1, SRRM4, SRRM5, SRRT, SRSF10, SRSF11, SRSF2, SRSF3, SRSF4, SRSF5, SRSF7, SRSF9, SS18L1, SS18L2, SSB, SSBP1, SSBP2,
SSBP3, SSH2, SSPN, SSR1, SSR2, SSR3, SSR4, SSRP1, SSTR5, SSTR5-AS1, SSU72, SSU72-AS1, SSUH2, ST18, ST18-AS3, ST20, ST20-MTHFS, ST3GAL1, ST3GAL3, ST3GAL4, ST3GAL5, ST3GAL6, ST6GAL1, ST6GALNAC1, ST6GALNAC2,
ST6GALNAC4, ST6GALNAC6, ST7-AS1, ST7-OT4, ST7L, ST8SIA1, ST8SIA2, ST8SIA3, ST8SIA5, ST8SIA5-DT, ST8SIA6-AS1, STAB1, STAB2, STAG1, STAG1-DT, STAG2, STAG3, STAG3L3, STAG3L4, STAG3L5P, STAM, STAM-DT, STAM2, STAMBP, STAMBPL1,
STAP2, STARD10, STARD13, STARD13-AS, STARD3NL, STARD4, STARD5, STARD6, STARD7, STARD9, STAT1, STAT2, STAT3, STAT4, STAT4-AS1, STAT5B, STAT6, STAU1, STAU2, STAU2-AS1, STC1, STC2, STEAP1, STEAP2, STEAP2-AS1,
STEAP3, STEAP4, STEEP1, STIL, STIM1, STIM2, STIM2-AS1, STIMATE, STING1, STIP1, STK10, STK11, STK11IP, STK16, STK17A, STK17B, STK24, STK25, STK26, STK3, STK31, STK32A, STK32C, STK33, STK36,
STK38L, STK4, STK4-DT, STK40, STKLD1, STMN1, STMN3, STMND1, STMP1, STN1, STOM, STOML1, STOML2, STON1, STON1-GTF2A1L, STON2, STOX2, STPG1, STPG2, STRA6, STRADA, STRADB, STRAP, STRIP1, STRIP2,
STRN3, STRN4, STT3A, STT3A-AS1, STUB1, STUB1-DT, STUM, STX10, STX12, STX16, STX16-NPEPL1, STX17, STX18, STX18-AS1, STX19, STX1A, STX1B, STX2, STX3, STX4, STX5, STX5-DT, STX6, STX7, STX8,
STXBP1, STXBP3, STXBP4, STXBP5-AS1, STXBP5L, STXBP6, STYK1, STYX, STYXL1, SUB1, SUCLA2, SUCLA2-AS1, SUCLG1, SUCLG2, SUCLG2-DT, SUDS3, SUFU, SUGCT, SUGP1, SUGP2, SUGT1, SUGT1-DT, SUGT1P1, SUGT1P3, SUGT1P4-STRA6LP,
SUGT1P4-STRA6LP-CCDC180, SULF1, SULT1A1, SULT1A2, SULT1B1, SULT1C2, SULT2B1, SULT6B1, SUMF2, SUMO1, SUN1, SUN2, SUN3, SUOX, SUPT16H, SUPT4H1, SUPT5H, SUPT6H, SUPT7L, SUPV3L1, SUSD1, SUSD4, SUSD6, SUV39H1, SUV39H2,
SV2A, SV2B, SV2C, SVBP, SVEP1, SVIL, SVIL-AS1, SVIP, SVOP, SVOPL, SWAP70, SWSAP1, SWT1, SYAP1, SYBU, SYCE1L, SYCE2, SYCE3, SYCP2L, SYF2, SYMPK, SYN1, SYNCRIP, SYNE1, SYNE2,
SYNGAP1, SYNGR1, SYNGR2, SYNGR3, SYNGR4, SYNJ2BP, SYNJ2BP-COX16, SYNPO, SYNPO2L-AS1, SYNPR, SYNRG, SYPL1, SYS1, SYS1-DBNDD2, SYT1, SYT10, SYT11, SYT12, SYT14, SYT17, SYT3, SYT5, SYT7, SYT8, SYTL1,
SYTL2, SYTL3, SYTL5, SYVN1, SZRD1, SZT2, TAB1, TAB2, TAB3, TAC4, TACC2, TACC3, TACO1, TACR1-AS1, TADA1, TADA2A, TADA2B, TADA3, TAF1, TAF10, TAF11, TAF12, TAF13, TAF15, TAF1A,
TAF1A-AS1, TAF1B, TAF1C, TAF1D, TAF2, TAF3, TAF4, TAF5, TAF6, TAF6L, TAF7, TAF9B, TAFA2, TAFAZZIN, TAGAP, TAGLN2, TAGLN3, TAMM41, TANC1, TANGO2, TANGO6, TANK, TAOK1, TAOK2, TAOK3,
TAP1, TAP2, TAPBP, TAPBPL, TAPT1, TARBP1, TARBP2, TARID, TARS1, TARS2, TARS3, TAS1R1, TASOR, TASOR2, TASP1, TAT-AS1, TATDN1, TATDN3, TAX1BP1, TAX1BP1-AS1, TAX1BP3, TBC1D1, TBC1D10A, TBC1D10B, TBC1D12,
TBC1D13, TBC1D14, TBC1D15, TBC1D16, TBC1D17, TBC1D19, TBC1D20, TBC1D22A, TBC1D22B, TBC1D23, TBC1D24, TBC1D25, TBC1D2B, TBC1D30, TBC1D31, TBC1D3P7, TBC1D4, TBC1D5, TBC1D8, TBC1D8B, TBC1D9, TBCB, TBCC, TBCCD1, TBCD,
TBCEL, TBCK, TBKBP1, TBL1X, TBL1XR1, TBL2, TBL3, TBP, TBPL1, TBPL2, TBX21, TBX22, TBX3, TBX6, TBXAS1, TC2N, TCAF1, TCAIM, TCAM1P, TCEA1, TCEA2, TCEAL8, TCEAL9, TCEANC2, TCERG1,
TCF12, TCF19, TCF24, TCF25, TCF3, TCF4, TCF7, TCF7L2, TCHP, TCIM, TCIRG1, TCN1, TCN2, TCOF1, TCP1, TCP11, TCP11L1, TCP11L2, TCTA, TCTN1, TCTN3, TDG, TDP1, TDP2, TDRD1,
TDRD3, TDRKH, TDRKH-AS1, TEAD1, TEAD4, TEC, TECPR1, TECPR2, TECR, TECTA, TEDC1, TEDC2, TEDC2-AS1, TEF, TEFM, TEKT1, TEKT3, TELO2, Telomerase-vert, TEN1-CDK3, TENM4, TENM4-AS1, TENT2, TENT4A, TENT4B,
TENT5A, TENT5B, TENT5C, TENT5C-DT, TEP1, TEPSIN, TERC, TERF1, TERF2, TESK1, TESK2, TET1, TEX10, TEX14, TEX15, TEX2, TEX22, TEX26-AS2, TEX261, TEX47, TEX48, TEX52, TEX9, TFAM, TFAP2A,
TFAP2B, TFAP2C, TFAP2E, TFAP4, TFB1M, TFB2M, TFDP1, TFDP2, TFE3, TFEB, TFEC, TFF1, TFF3, TFG, TFIP11, TFIP11-DT, TFPI, TFPI2, TFPT, TFR2, TFRC, TG, TGFBI, TGFBR1, TGFBR2,
TGFBR3, TGFBRAP1, TGIF1, TGIF2, TGILR, TGM5, TGM7, TGOLN2, TGS1, THADA, THAP1, THAP10, THAP12, THAP2, THAP3, THAP4, THAP5, THAP6, THAP7, THAP7-AS1, THAP8, THAP9-AS1, THBS1, THBS3-AS1, THBS4,
THEM4, THEM6, THG1L, THNSL2, THOC1, THOC2, THOC5, THOC6, THOC7, THOP1, THRA, THRAP3, THRIL, THSD4, THSD7A, THTPA, THUMPD1, THUMPD3, THUMPD3-AS1, THYN1, TIA1, TIAL1, TIAL1P1, TIAM1, TIAM2,
TICAM2, TICRR, TIE1, TIFA, TIGAR, TIGD1, TIGD2, TIGD4, TIGD5, TIGD6, TIGD7, TIGIT, TIMCC, TIMELESS, TIMM10, TIMM10B, TIMM17A, TIMM17B, TIMM21, TIMM22, TIMM23, TIMM29, TIMM44, TIMM50, TIMM8A,
TIMM8B, TIMM9, TIMMDC1, TIMP2, TINAG, TINAGL1, TINF2, TIPARP, TIPIN, TIPRL, TIRAP, TIRAP-AS1, TJAP1, TJP1, TJP2, TJP3, TK1, TK2, TKFC, TKT, TLCD1, TLCD3A, TLCD3B, TLCD4, TLCD5,
TLDC2, TLE1, TLE1-DT, TLE3, TLE4, TLE6, TLK1, TLK2, TLL2, TLN1, TLN2, TLNRD1, TLR1, TLR10, TLR3, TLX1, TLX1NB, TLX3, TM2D1, TM2D2, TM4SF1, TM4SF1-AS1, TM4SF18, TM4SF19, TM4SF19-AS1,
TM4SF4, TM7SF2, TM7SF3, TM9SF1, TM9SF2, TM9SF3, TM9SF4, TMA16, TMA7, TMBIM1, TMBIM4, TMBIM6, TMC1, TMC5, TMC5-AS1, TMC6, TMC7, TMC8, TMCC1, TMCC1-DT, TMCC2, TMCC3, TMCO1, TMCO4, TMCO6,
TMED1, TMED10, TMED2, TMED3, TMED4, TMED5, TMED7, TMED7-TICAM2, TMED8, TMEM101, TMEM102, TMEM105, TMEM106A, TMEM106B, TMEM106C, TMEM108, TMEM109, TMEM109-DT, TMEM11, TMEM11-DT, TMEM115, TMEM116, TMEM120B, TMEM121, TMEM121B,
TMEM123, TMEM125, TMEM126A, TMEM126B, TMEM127, TMEM128, TMEM129, TMEM130, TMEM131, TMEM131L, TMEM132A, TMEM134, TMEM135, TMEM139, TMEM141, TMEM143, TMEM144, TMEM14B, TMEM14B-DT, TMEM14C, TMEM150B, TMEM154, TMEM156, TMEM160, TMEM161A,
TMEM161B, TMEM161B-DT, TMEM165, TMEM167A, TMEM167B, TMEM167B-DT, TMEM170A, TMEM170B, TMEM176A, TMEM177, TMEM178A, TMEM179B, TMEM18, TMEM18-DT, TMEM183A, TMEM184A, TMEM184B, TMEM184B-AS1, TMEM184C, TMEM185B, TMEM186, TMEM191A, TMEM191B, TMEM198, TMEM198B,
TMEM205, TMEM208, TMEM209, TMEM213, TMEM214, TMEM216, TMEM217, TMEM218, TMEM219, TMEM222, TMEM223, TMEM230, TMEM231, TMEM234, TMEM238, TMEM242, TMEM245, TMEM248, TMEM250, TMEM253, TMEM254, TMEM255B, TMEM256, TMEM259, TMEM260,
TMEM263, TMEM267, TMEM272, TMEM274P, TMEM278, TMEM30A-DT, TMEM33, TMEM35A, TMEM37, TMEM38A, TMEM39A, TMEM39B, TMEM40, TMEM41A, TMEM41B, TMEM43, TMEM44, TMEM45A, TMEM50A, TMEM50B, TMEM51, TMEM51-AS1, TMEM52, TMEM52B, TMEM53,
TMEM59, TMEM60, TMEM62, TMEM63A, TMEM63B, TMEM63C, TMEM65, TMEM67, TMEM68, TMEM69, TMEM70, TMEM71, TMEM79, TMEM80, TMEM87A, TMEM87B, TMEM8B, TMEM9, TMEM91, TMEM92, TMEM94, TMEM97, TMEM97P1, TMIGD3, TMOD2,
TMOD3, TMOD4, TMPO, TMPO-AS1, TMPOP2, TMPRSS11D, TMPRSS11E, TMPRSS11F, TMPRSS13, TMPRSS3, TMPRSS4, TMPRSS5, TMPRSS7, TMPRSS9, TMSB10, TMSB4XP4, TMT1B, TMTC1, TMTC2, TMTC3, TMUB1, TMUB2, TMX1, TMX2, TMX2-CTNND1,
TMX3, TMX4, TNC, TNFAIP1, TNFAIP2, TNFAIP8, TNFRSF10B, TNFRSF10B-AS1, TNFRSF10C, TNFRSF10D, TNFRSF11B, TNFRSF18, TNFRSF1A, TNFRSF9, TNFSF13, TNFSF13B, TNFSF15, TNFSF18, TNFSF9, TNIK, TNIP1, TNIP2, TNIP3, TNK2, TNKS,
TNKS2, TNKS2-DT, TNNC2, TNNT1, TNP1, TNPO1, TNPO2, TNPO3, TNR, TNRC18, TNRC6A, TNRC6B, TNRC6C, TNS1, TNS2, TNS2-AS1, TNS3, TNS4, TOB1, TOB1-AS1, TOB2, TOGARAM1, TOGARAM2, TOLLIP, TOM1,
TOM1L1, TOM1L2, TOMM20, TOMM20L, TOMM22, TOMM40, TOMM40L, TOMM5, TOMM6, TOMM7, TOMM70, TONSL, TOP1, TOP1MT, TOP2A, TOP2B, TOP3A, TOP6BL, TOPBP1, TOPORS, TOR1A, TOR1AIP1, TOR1AIP2, TOR1B, TOR2A,
TOR3A, TOR4A, TOX2, TOX4, TP53, TP53BP1, TP53BP2, TP53I11, TP53I13, TP53RK, TP53TG1, TP63, TP73, TPCN1, TPCN2, TPD52, TPD52L1, TPD52L2, TPGS1, TPGS2, TPH2, TPI1P2, TPK1, TPM1, TPM3,
TPM3P9, TPM4, TPP1, TPP2, TPR, TPRA1, TPRG1, TPRKB, TPRN, TPRXL, TPST2, TPT1, TPTE2-AS1, TPX2, TRA2A, TRA2B, TRABD, TRAC, TRADD, TRAF1, TRAF2, TRAF3, TRAF3IP2, TRAF3IP2-AS1, TRAF4,
TRAF5, TRAF6, TRAF7, TRAFD1, TRAIP, TRAJ10, TRAJ7, TRAK1, TRAK2, TRAM1, TRAM2, TRAM2-AS1, TRAPPC1, TRAPPC11, TRAPPC12, TRAPPC13, TRAPPC14, TRAPPC2, TRAPPC2B, TRAPPC2L, TRAPPC3, TRAPPC3L, TRAPPC4, TRAPPC6A, TRAPPC6B,
TRAPPC8, TRAPPC9, TRAV12-1, TRAV12-2, TRAV13-1, TRAV2, TRAV32, TRAV36DV7, TRAV39, TRAV40, TRAV41, TRAV8-3, TRBV13, TRBV30, TRBV8-1, TRCR1, TRD-AS1, TRDD2, TRDD3, TRDMT1, TREM1, TRERF1, TREX1, TRG-AS1, TRGJP2,
TRGV1, TRGV11, TRGV7, TRGV9, TRIAP1, TRIB1, TRIB2, TRIB3, TRIDDENT, TRIL, TRIM13, TRIM15, TRIM16, TRIM2, TRIM21, TRIM23, TRIM24, TRIM25, TRIM26, TRIM27, TRIM28, TRIM29, TRIM3, TRIM31, TRIM33,
TRIM34, TRIM35, TRIM36, TRIM37, TRIM38, TRIM39, TRIM4, TRIM41, TRIM44, TRIM45, TRIM46, TRIM47, TRIM50, TRIM52, TRIM53CP, TRIM54, TRIM55, TRIM56, TRIM58, TRIM59, TRIM6, TRIM6-TRIM34, TRIM62, TRIM65, TRIM66,
TRIM69, TRIM7, TRIO, TRIOBP, TRIP10, TRIP11, TRIP12, TRIP4, TRIP6, TRIQK, TRIR, TRIT1, TRMO, TRMT1, TRMT10A, TRMT10BP1, TRMT10C, TRMT11, TRMT112, TRMT13, TRMT1L, TRMT2A, TRMT2B, TRMT44, TRMT5,
TRMT6, TRMT61A, TRMT61B, TRMT9B, TRMU, TROAP, TRPC1, TRPC2, TRPC4, TRPC4AP, TRPC6P10, TRPC6P7, TRPC6P9, TRPM4, TRPM7, TRPM8, TRPS1, TRPT1, TRPV2, TRPV3, TRUB1, TRUB2, TSACC, TSC1, TSC2,
TSC22D1, TSC22D3, TSC22D4, TSEN15, TSEN2, TSEN34, TSEN54, TSFM, TSG101, TSGA10, TSHZ1, TSKU, TSKU-AS1, TSLIG1, TSLIG2, TSLIG3B, TSLIG3C, TSN, TSNAX, TSNAX-DISC1, TSNAX-DT, TSNAXIP1, TSPAN1, TSPAN10, TSPAN12,
TSPAN13, TSPAN14, TSPAN15, TSPAN18, TSPAN19, TSPAN3, TSPAN31, TSPAN33, TSPAN4, TSPAN6, TSPAN8, TSPAN9, TSPYL1, TSPYL2, TSPYL4, TSPYL5, TSR1, TSR2, TSSC4, TSSK3, TSSK6, TSTD1, TSTD2, TTBK1, TTBK2,
TTC1, TTC12, TTC13, TTC14, TTC14-DT, TTC17, TTC19, TTC21A, TTC21B, TTC22, TTC23, TTC23L-AS1, TTC24, TTC27, TTC28, TTC28-AS1, TTC3, TTC31, TTC32, TTC33, TTC38, TTC39A, TTC39A-AS1, TTC39B, TTC39C,
TTC41P, TTC5, TTC6, TTC7A, TTC7B, TTC8, TTC9, TTC9-DT, TTC9C, TTF2, TTI1, TTI2, TTL, TTLL1, TTLL11, TTLL11-IT1, TTLL12, TTLL13, TTLL3, TTLL4, TTLL5, TTLL6, TTLL7, TTLL7-IT1, TTLL9,
TTPAL, TTTY14, TTYH1, TTYH3, TUBA1A, TUBA1B, TUBA1C, TUBA3FP, TUBA4A, TUBA4B, TUBAP13, TUBAP14, TUBB, TUBB2B, TUBB3, TUBB4B, TUBB8P1, TUBE1, TUBG2, TUBGCP2, TUBGCP3, TUBGCP5, TUBGCP6, TUFM, TUFT1,
TULP3, TUSC3, TUT1, TUT4, TUT7, TVP23B, TWF1, TWSG1, TWSG1-DT, TXK, TXLNA, TXLNB, TXLNG, TXLNGY, TXN2, TXNDC11, TXNDC12, TXNDC15, TXNDC16, TXNDC17, TXNDC5, TXNDC9, TXNIP, TXNL1, TXNL4B,
TXNRD1, TXNRD1-AS1, TXNRD2, TYMP, TYMS, TYRO3, TYSND1, TYW1, TYW1B, TYW2, TYW3, TYW5, TZMP1, U2AF1L4, U2AF2, U2SURP, U2SURP-AS1, U47924.2, U7, UACA, UAP1, UBA1, UBA3, UBA5, UBA52,
UBA6, UBA6-DT, UBA7, UBAC2, UBAC2-AS1, UBALD2, UBAP1, UBAP1L, UBAP2L, UBASH3B, UBB, UBC, UBE2A, UBE2B, UBE2C, UBE2CP2, UBE2D2, UBE2D3, UBE2E1, UBE2E3, UBE2F, UBE2F-SCLY, UBE2G1, UBE2H, UBE2I,
UBE2J1, UBE2J2, UBE2L3, UBE2L5, UBE2M, UBE2N, UBE2O, UBE2Q1, UBE2R2, UBE2R2-AS1, UBE2S, UBE2T, UBE2V1, UBE2V1P4, UBE2W, UBE2Z, UBE3B, UBE3C, UBE3D, UBE4A, UBE4B, UBFD1, UBIAD1, UBL3, UBL5,
UBL7, UBL7-DT, UBN1, UBN2, UBOX5, UBP1, UBQLN1, UBQLN1-AS1, UBQLN4, UBR1, UBR2, UBR3, UBR4, UBR5, UBR7, UBTD1, UBTF, UBXN1, UBXN10-AS1, UBXN11, UBXN2A, UBXN4, UBXN6, UBXN7-AS1, UBXN8,
UCA1, UCHL3, UCHL5, UCK1, UCK2, UCKL1, UCP2, UEVLD, UFC1, UFD1, UFD1-AS1, UFL1, UFM1, UFSP1, UFSP2, UGDH, UGDH-AS1, UGGT1, UGGT2, UGP2, UGT2B11, UGT2B28, UGT2B7, UGT8, UHMK1,
UHRF2, UIMC1, ULBP3, ULK3, ULK4, UMAD1, UMODL1, UNC13B, UNC13D, UNC45A, UNC50, UNC5B, UNC5B-AS1, UNC5CL, UNC79, UNC93B1, UNG, UNK, UNKL, UNKL-AS1, UPF1, UPF2, UPF3A, UPK3B, UPP1,
UPP2, UPP2-IT1, UQCC1, UQCC2, UQCC3, UQCC4, UQCC5, UQCC6, UQCR10, UQCR11, UQCRB, UQCRC2, UQCRFS1-DT, UQCRH, UQCRQ, URAHP, URB1, URGCP, URI1, URM1, UROC1, UROD, UROS, USB1, USE1,
USF1, USF2, USF3, USH1C, USH2A, USH2A-AS2, USO1, USP1, USP11, USP12, USP13, USP15, USP16, USP18, USP2, USP20, USP21, USP22, USP24, USP25, USP27X, USP27X-DT, USP3, USP3-AS1, USP30,
USP32, USP34, USP35, USP36, USP37, USP38, USP38-DT, USP39, USP4, USP40, USP41P, USP42, USP43, USP44, USP45, USP47, USP48, USP49, USP5, USP51, USP53, USP54, USP6NL, USP7, USP8,
USP9X, USPL1, UST, UTP11, UTP14A, UTP15, UTP18, UTP20, UTP23, UTP25, UTP3, UTP4, UTP6, UTRN, UTS2B, UTY, UVRAG, UVSSA, UXS1, UXT, UXT-AS1, VAC14, VAMP1, VAMP2, VAMP4,
VAMP5, VAMP7, VAMP8, VANGL1, VAPA, VAPB, VARS1, VARS2, VASH2, VASP, VAT1, VAT1L, Vault-3, VAV1, VAV3, VAX2, VBP1, VCF1, VCF2, VCL, VCP, VCPIP1, VCPKMT, VDAC1, VDAC1P13,
VDAC2, VDAC3, VDR, VEGFA, VEPH1, VEZF1, VEZT, VGLL3, VGLL4, VHL, VIL1, VILL, VIM, VIM-AS1, VIPAS39, VIPR1, VIRMA, VIRMA-DT, VIT, VKORC1, VLDLR, VLDLR-AS1, VMA12, VMA21, VMA22,
VMAC, VMP1, VN1R4, VN1R6P, VNN3P, VOPP1, VPS11, VPS13A, VPS13B, VPS13B-DT, VPS13C, VPS13D, VPS18, VPS25, VPS26A, VPS26C, VPS28, VPS29, VPS33A, VPS33B, VPS33B-DT, VPS35, VPS35L, VPS36, VPS37A,
VPS37B, VPS37C, VPS37D, VPS39, VPS41, VPS45, VPS4A, VPS4B, VPS50, VPS51, VPS52, VPS72, VPS8, VPS9D1, VRK1, VRK2, VRK3, VRTN, VSIG1, VSIG10, VSIG10L, VSIR, VSNL1, VSTM2A, VSTM2L,
VTA1, VTCN1, VTI1A, VTI1B, VTN, VTRNA1-1, VTRNA1-2, VTRNA1-3, VTRNA2-1, VTRNA2-2P, VWA1, VWA3B, VWA5A, VWA5B2, VWA7, VWA8, VWC2L, VXN, WAC, WAPL, WAPL-DT, WARS1, WARS2, WARS2-AS1, WASF1,
WASF2, WASHC3, WASHC5, WASL, WASL-DT, WBP1, WBP11, WBP2, WBP2NL, WBP4, WDCP, WDFY1, WDFY2, WDFY3, WDFY3-AS2, WDHD1, WDPCP, WDR1, WDR11, WDR11-DT, WDR12, WDR13, WDR17, WDR19, WDR20,
WDR24, WDR25, WDR26, WDR27, WDR3, WDR31, WDR33, WDR35, WDR35-DT, WDR36, WDR37, WDR38, WDR4, WDR41, WDR43, WDR44, WDR45B, WDR46, WDR47, WDR48, WDR49, WDR5, WDR53, WDR54, WDR55,
WDR59, WDR5B-DT, WDR6, WDR62, WDR7, WDR70, WDR73, WDR74, WDR75, WDR76, WDR77, WDR81, WDR82, WDR83, WDR83OS, WDR86, WDR87, WDR89, WDR90, WDR91, WDTC1, WEE1, WEE2-AS1, WFDC10B, WFDC3,
WFS1, WHAMM, WHR1, WHRN, WIPF2, WIPI1, WIPI2, WLS, WNK1, WNK2, WNK4, WNT1, WNT10A, WNT2B, WNT3, WNT5A, WNT5B, WNT7A, WNT7B, WRAP53, WRN, WRNIP1, WSB1, WSB2, WSCD1,
WTAP, WTAPP1, WWC1, WWC2, WWC2-AS1, WWOX, WWP1, WWP2, WWTR1, WWTR1-AS1, XAB2, XBP1, XDH, XIRP2, XKR4, XKR4-AS1, XKR6, XKR7, XKR9, XKRX, XNDC1N, XPA, XPC, XPNPEP1, XPO1,
XPO6, XPO7, XPOT, XPOTP1, XPR1, XRCC1, XRCC2, XRCC3, XRCC4, XRCC6, XRN1, XRN2, XRRA1, XTBD1, XXYLT1, YAE1, YAE1-DT, YAF2, YAP1, YARS1, YARS2, YBEY, YBX1, YBX3, YDJC,
YEATS2, YEATS4, YES1, YIF1A, YIF1B, YIPF1, YIPF2, YIPF3, YIPF4, YIPF5, YIPF6, YJU2, YJU2B, YKT6, YLPM1, YME1L1, YOD1, YPEL5, YRDC, YTHDC1, YTHDF2, YTHDF3, YWHAE, YWHAG, YWHAH,
YWHAH-AS1, YWHAQ, YWHAZ, YY1, YY1AP1, Y_RNA, Z82173.1, Z82214.1, Z82244.2, Z93241.1, Z93930.2, Z94721.1, Z95114.4, Z97198.1, Z98752.4, Z99572.1, Z99774.1, Z99943.1, ZBBX, ZBED11, ZBED2, ZBED3-AS1, ZBED5, ZBED5-AS1, ZBED6,
ZBED8, ZBED8L, ZBP1, ZBTB1, ZBTB10, ZBTB11, ZBTB12, ZBTB14, ZBTB16, ZBTB17, ZBTB18, ZBTB2, ZBTB20, ZBTB20-AS1, ZBTB20-AS4, ZBTB20-AS5, ZBTB21, ZBTB22, ZBTB25, ZBTB26, ZBTB3, ZBTB33, ZBTB35, ZBTB37, ZBTB38,
ZBTB4, ZBTB40, ZBTB41, ZBTB43, ZBTB44, ZBTB44-DT, ZBTB45, ZBTB47, ZBTB5, ZBTB6, ZBTB7B, ZBTB7C, ZBTB8A, ZBTB8B, ZBTB9, ZC2HC1C, ZC3H10, ZC3H11A, ZC3H12A, ZC3H12C, ZC3H12D, ZC3H13, ZC3H15, ZC3H3, ZC3H4,
ZC3H6, ZC3H7A, ZC3HAV1, ZC3HC1, ZC4H2, ZCCHC17, ZCCHC2, ZCCHC4, ZCCHC7, ZCCHC8, ZCCHC9, ZCRB1, ZCWPW1, ZCWPW2, ZDHHC1, ZDHHC11, ZDHHC12, ZDHHC13, ZDHHC14, ZDHHC15, ZDHHC16, ZDHHC17, ZDHHC18, ZDHHC20, ZDHHC20P2,
ZDHHC21, ZDHHC22, ZDHHC24, ZDHHC4, ZDHHC5, ZDHHC6, ZDHHC7, ZDHHC8BP, ZDHHC9, ZEB1, ZEB1-AS1, ZEB2, ZEB2-AS1, ZFAND1, ZFAND2A, ZFAND2A-DT, ZFAND2B, ZFAND3, ZFAND3-DT, ZFAND5, ZFAND6, ZFAS1, ZFAT, ZFC3H1, ZFHX2,
ZFHX3, ZFHX3-AS1, ZFHX4, ZFP1, ZFP14, ZFP3, ZFP3-DT, ZFP30, ZFP36, ZFP36L1, ZFP36L2, ZFP37, ZFP62, ZFP64, ZFP69, ZFP82, ZFP90, ZFP91, ZFPL1, ZFR, ZFR2, ZFTRAF1, ZFYVE1, ZFYVE16, ZFYVE19,
ZFYVE21, ZFYVE26, ZFYVE27, ZG16, ZGPAT, ZGRF1, ZHX1, ZHX1-C8orf76, ZHX3, ZIK1, ZKSCAN1, ZKSCAN2, ZKSCAN3, ZKSCAN4, ZKSCAN5, ZKSCAN8, ZMAT2, ZMAT4, ZMAT5, ZMIZ1, ZMIZ1-AS1, ZMPSTE24, ZMYM1, ZMYM2, ZMYM3,
ZMYM4, ZMYM5, ZMYM6, ZMYND10, ZMYND11, ZMYND12, ZMYND8, ZNF10, ZNF100, ZNF101, ZNF106, ZNF107, ZNF112, ZNF114, ZNF12, ZNF132, ZNF133, ZNF134, ZNF135, ZNF136, ZNF138, ZNF140, ZNF141, ZNF142, ZNF143,
ZNF143-AS1, ZNF146, ZNF148, ZNF155, ZNF16, ZNF160, ZNF165, ZNF169, ZNF174, ZNF175, ZNF180, ZNF181, ZNF184, ZNF185, ZNF189, ZNF19, ZNF195, ZNF2, ZNF20, ZNF200, ZNF202, ZNF205, ZNF207, ZNF212, ZNF213,
ZNF213-AS1, ZNF214, ZNF217, ZNF219, ZNF22-AS1, ZNF221, ZNF222, ZNF223, ZNF224, ZNF225, ZNF225-AS1, ZNF226, ZNF227, ZNF229, ZNF23, ZNF230, ZNF230-DT, ZNF232, ZNF232-AS1, ZNF233, ZNF234, ZNF235, ZNF24, ZNF25, ZNF25-DT,
ZNF250, ZNF251, ZNF252P, ZNF254, ZNF256, ZNF26, ZNF260, ZNF263, ZNF264, ZNF266, ZNF267, ZNF268, ZNF271P, ZNF274, ZNF276, ZNF276-AS1, ZNF277, ZNF277-AS1, ZNF28, ZNF280B, ZNF280D, ZNF281, ZNF282, ZNF283, ZNF284,
ZNF285, ZNF286A, ZNF286B, ZNF292, ZNF3, ZNF30, ZNF300, ZNF302, ZNF304, ZNF311, ZNF317, ZNF318, ZNF32, ZNF321P, ZNF322, ZNF324, ZNF324B, ZNF326, ZNF329, ZNF331, ZNF333, ZNF335, ZNF337, ZNF337-AS1, ZNF33A,
ZNF34, ZNF341, ZNF341-AS1, ZNF343, ZNF345, ZNF346, ZNF347, ZNF35, ZNF350, ZNF350-AS1, ZNF354A, ZNF354B, ZNF354C, ZNF362, ZNF367, ZNF37A, ZNF37BP, ZNF382, ZNF383, ZNF384, ZNF385A, ZNF385B, ZNF391, ZNF394, ZNF395,
ZNF397, ZNF398, ZNF407-AS1, ZNF408, ZNF41, ZNF410, ZNF414, ZNF415, ZNF416, ZNF417, ZNF418, ZNF419, ZNF420, ZNF425, ZNF426, ZNF426-DT, ZNF428, ZNF429, ZNF43, ZNF430, ZNF431, ZNF432, ZNF433, ZNF433-AS1, ZNF436,
ZNF436-AS1, ZNF438, ZNF439, ZNF44, ZNF440, ZNF441, ZNF442, ZNF443, ZNF444, ZNF45, ZNF451, ZNF454, ZNF460, ZNF460-AS1, ZNF461, ZNF468, ZNF470, ZNF470-DT, ZNF471, ZNF473, ZNF48, ZNF480, ZNF484, ZNF486, ZNF487,
ZNF490, ZNF491, ZNF493, ZNF500, ZNF501, ZNF502, ZNF503, ZNF503-AS1, ZNF503-AS2, ZNF510, ZNF511, ZNF511-PRAP1, ZNF512, ZNF513, ZNF514, ZNF517, ZNF518A, ZNF519, ZNF524, ZNF526, ZNF527, ZNF528, ZNF530, ZNF532, ZNF540,
ZNF542P, ZNF543, ZNF544, ZNF546, ZNF547, ZNF548, ZNF551, ZNF552, ZNF554, ZNF555, ZNF557, ZNF561, ZNF561-AS1, ZNF562, ZNF563, ZNF564, ZNF565, ZNF566, ZNF566-AS1, ZNF567, ZNF568, ZNF569, ZNF56P, ZNF57, ZNF570,
ZNF571, ZNF571-AS1, ZNF572, ZNF573, ZNF574, ZNF575, ZNF576, ZNF577, ZNF578, ZNF579, ZNF580, ZNF581, ZNF583, ZNF584, ZNF585A, ZNF585B, ZNF586, ZNF587, ZNF587B, ZNF589, ZNF592, ZNF593, ZNF594, ZNF594-DT, ZNF596,
ZNF598, ZNF600, ZNF607, ZNF608, ZNF609, ZNF610, ZNF611, ZNF613, ZNF614, ZNF615, ZNF616, ZNF618, ZNF619, ZNF620, ZNF621, ZNF622, ZNF623, ZNF624, ZNF625, ZNF627, ZNF629, ZNF638, ZNF639, ZNF641, ZNF644,
ZNF646, ZNF649, ZNF649-AS1, ZNF652, ZNF652-AS1, ZNF654, ZNF655, ZNF66, ZNF660, ZNF665, ZNF667, ZNF667-AS1, ZNF668, ZNF669, ZNF670, ZNF670-ZNF695, ZNF671, ZNF672, ZNF675, ZNF678, ZNF680, ZNF681, ZNF682, ZNF684, ZNF687,
ZNF687-AS1, ZNF688, ZNF689, ZNF69, ZNF691, ZNF691-DT, ZNF692, ZNF692-DT, ZNF695, ZNF696, ZNF697, ZNF699, ZNF7, ZNF70, ZNF700, ZNF701, ZNF702P, ZNF704, ZNF706, ZNF708, ZNF709, ZNF71, ZNF711, ZNF714, ZNF721,
ZNF724, ZNF726, ZNF727, ZNF730, ZNF736, ZNF737, ZNF738, ZNF74, ZNF747, ZNF747-DT, ZNF749, ZNF750, ZNF75A, ZNF76, ZNF761, ZNF763, ZNF764, ZNF765, ZNF766, ZNF767P, ZNF768, ZNF77, ZNF770, ZNF771, ZNF772,
ZNF773, ZNF774, ZNF775, ZNF775-AS1, ZNF776, ZNF778, ZNF780A, ZNF780B, ZNF782, ZNF783, ZNF784, ZNF785, ZNF786, ZNF787, ZNF789, ZNF79, ZNF790, ZNF791, ZNF792, ZNF793, ZNF793-AS1, ZNF799, ZNF8, ZNF8-DT, ZNF8-ERVK3-1,
ZNF800, ZNF804A, ZNF808, ZNF81, ZNF814, ZNF816, ZNF816-ZNF321P, ZNF821, ZNF823, ZNF826P, ZNF827, ZNF829, ZNF83, ZNF830, ZNF833P, ZNF837, ZNF839, ZNF84, ZNF84-DT, ZNF841, ZNF843, ZNF844, ZNF85, ZNF860, ZNF861P,
ZNF862, ZNF865, ZNF875, ZNF878, ZNF879, ZNF880, ZNF888, ZNF892, ZNF91, ZNF92, ZNF93, ZNFX1, ZNG1A, ZNG1E, ZNHIT2, ZNHIT3, ZNHIT6, ZNRD2, ZNRF1, ZNRF2, ZNRF3-AS1, ZP1, ZP3, ZPR1, ZRANB2,
ZRANB2-DT, ZRANB3, ZRSR2, ZSCAN1, ZSCAN10, ZSCAN16, ZSCAN16-AS1, ZSCAN2, ZSCAN20, ZSCAN21, ZSCAN22, ZSCAN23, ZSCAN25, ZSCAN26, ZSCAN30, ZSCAN31, ZSCAN32, ZSCAN5A, ZSCAN5A-AS1, ZSCAN9, ZSWIM1, ZSWIM3, ZSWIM4, ZSWIM6, ZSWIM7,
ZSWIM8, ZSWIM9, ZUP1, ZW10, ZWILCH, ZWINT, ZYX, ZZEF1, ZZZ3
